Relations of Homo sapiens UTP20 in curated interaction databases, through Pathway Commons

UTP20 interacts with AATF (BioGRID) [PMID 31363146]; AKAP1 (BioGRID) [PMID 34079125]; ANLN (BioGRID) [PMID 31586073]; ARSF (BioGRID) [PMID 33961781]; ATP2A1 (BioGRID) [PMID 34079125]; BIRC3 (BioGRID) [PMID 30948266]; BMI1 (BioGRID) [PMID 24457600]; BSG (IntAct/BioGRID) [PMID 26186194, 28514442, 33961781]; C3orf18 (BioGRID) [PMID 33961781]; CCDC8 (BioGRID) [PMID 24711643]; CD274 (IntAct/BioGRID) [PMID 26186194, 28514442, 33961781]; CD70 (IntAct/BioGRID) [PMID 28514442, 33961781]; CD80 (BioGRID) [PMID 33961781]; CDC42 (BioGRID) [PMID 31871319]; CENPA (BioGRID) [PMID 34079125]; CIT (BioGRID) [PMID 31586073]; CLMP (IntAct/BioGRID) [PMID 28514442, 33961781]; CLSTN1 (BioGRID) [PMID 33961781]; CLSTN2 (BioGRID) [PMID 33961781]; COIL (BioGRID) [PMID 34079125]; CXCL16 (BioGRID) [PMID 33961781]; CYB5B (BioGRID) [PMID 33961781]; DCAF13 (BioGRID) [PMID 26344197]; DCPS (BioGRID) [PMID 29478914]; DDRGK1 (BioGRID) [PMID 32807901].
UTP20 interacts with DDX18 (BioGRID) [PMID 26344197]; DDX23 (BioGRID) [PMID 34079125]; DGCR2 (BioGRID) [PMID 33961781]; DHX40 (BioGRID) [PMID 34079125]; DOT1L (BioGRID) [PMID 35850772]; ECT2 (BioGRID) [PMID 31586073]; EED (BioGRID) [PMID 24457600]; EFNA4 (BioGRID) [PMID 33961781]; EFNA5 (BioGRID) [PMID 33961781]; ESR1 (IntAct/BioGRID) [PMID 31527615]; ESR2 (BioGRID) [PMID 29509190]; EXOSC10 (BioGRID) [PMID 29395067]; FAM234A (BioGRID) [PMID 33961781]; FBL (BioGRID) [PMID 34079125]; FBXO32 (BioGRID) [PMID 33462405]; FOXA1 (BioGRID) [PMID 27926873]; FOXL1 (IntAct/BioGRID) [PMID 25609649]; GPR17 (BioGRID) [PMID 33961781]; GPR182 (BioGRID) [PMID 33961781]; GYPA (BioGRID) [PMID 33961781]; GYPB (IntAct/BioGRID) [PMID 28514442, 33961781]; H4C1 (BioGRID) [PMID 30804502]; H4C11 (BioGRID) [PMID 30804502]; H4C12 (BioGRID) [PMID 30804502]; H4C13 (BioGRID) [PMID 30804502].
UTP20 interacts with H4C14 (BioGRID) [PMID 30804502]; H4C15 (BioGRID) [PMID 30804502]; H4C16 (BioGRID) [PMID 30804502]; H4C2 (BioGRID) [PMID 30804502]; H4C3 (BioGRID) [PMID 30804502]; H4C4 (BioGRID) [PMID 30804502]; H4C5 (BioGRID) [PMID 30804502]; H4C6 (BioGRID) [PMID 30804502]; H4C8 (BioGRID) [PMID 30804502]; H4C9 (BioGRID) [PMID 30804502]; HDAC2 (BioGRID) [PMID 30737378]; HNRNPDL (IntAct/BioGRID) [PMID 30021884]; IFI16 (IntAct/BioGRID) [PMID 25665578, 25693804]; IKBKG (IntAct) [PMID 14743216]; JTB (BioGRID) [PMID 33961781]; KIF14 (BioGRID) [PMID 31586073]; KPNA1 (BioGRID) [PMID 33961781]; LMBR1L (BioGRID) [PMID 31073040]; LMNB1 (BioGRID) [PMID 35271311]; LRRC31 (BioGRID) [PMID 33005030]; MEN1 (BioGRID) [PMID 35850772]; MIR1-1 (BioGRID) [PMID 28431233]; MIR1-2 (BioGRID) [PMID 28431233]; MIR106A (BioGRID) [PMID 28431233]; MIR106B (BioGRID) [PMID 28431233].
UTP20 interacts with MIR107 (BioGRID) [PMID 28431233]; MIR10B (BioGRID) [PMID 28431233]; MIR122 (BioGRID) [PMID 28431233]; MIR128-1 (BioGRID) [PMID 28431233]; MIR128-2 (BioGRID) [PMID 28431233]; MIR138-1 (BioGRID) [PMID 28431233]; MIR138-2 (BioGRID) [PMID 28431233]; MIR140 (BioGRID) [PMID 28431233]; MIR141 (BioGRID) [PMID 28431233]; MIR143 (BioGRID) [PMID 28431233]; MIR145 (BioGRID) [PMID 28431233]; MIR155 (BioGRID) [PMID 28431233]; MIR15A (BioGRID) [PMID 28431233]; MIR15B (BioGRID) [PMID 28431233]; MIR16-1 (BioGRID) [PMID 28431233]; MIR16-2 (BioGRID) [PMID 28431233]; MIR17 (BioGRID) [PMID 28431233]; MIR18A (BioGRID) [PMID 28431233]; MIR18B (BioGRID) [PMID 28431233]; MIR199A1 (BioGRID) [PMID 28431233]; MIR199A2 (BioGRID) [PMID 28431233]; MIR19A (BioGRID) [PMID 28431233]; MIR19B1 (BioGRID) [PMID 28431233]; MIR19B2 (BioGRID) [PMID 28431233]; MIR200A (BioGRID) [PMID 28431233].
UTP20 interacts with MIR200B (BioGRID) [PMID 28431233]; MIR200C (BioGRID) [PMID 28431233]; MIR205 (BioGRID) [PMID 28431233]; MIR206 (BioGRID) [PMID 28431233]; MIR20A (BioGRID) [PMID 28431233]; MIR20B (BioGRID) [PMID 28431233]; MIR21 (BioGRID) [PMID 28431233]; MIR214 (BioGRID) [PMID 28431233]; MIR221 (BioGRID) [PMID 28431233]; MIR222 (BioGRID) [PMID 28431233]; MIR25 (BioGRID) [PMID 28431233]; MIR29A (BioGRID) [PMID 28431233]; MIR29B1 (BioGRID) [PMID 28431233]; MIR29B2 (BioGRID) [PMID 28431233]; MIR29C (BioGRID) [PMID 28431233]; MIR31 (BioGRID) [PMID 28431233]; MIR34A (BioGRID) [PMID 28431233]; MIR34B (BioGRID) [PMID 28431233]; MIR34C (BioGRID) [PMID 28431233]; MIR363 (BioGRID) [PMID 28431233]; MIR429 (BioGRID) [PMID 28431233]; MIR451A (BioGRID) [PMID 28431233]; MIR7-2 (BioGRID) [PMID 28431233]; MIR7-3 (BioGRID) [PMID 28431233]; MIR9-1 (BioGRID) [PMID 28431233].
UTP20 interacts with MIR9-2 (BioGRID) [PMID 28431233]; MIR9-3 (BioGRID) [PMID 28431233]; MIR92A1 (BioGRID) [PMID 28431233]; MIR92A2 (BioGRID) [PMID 28431233]; MIR93 (BioGRID) [PMID 28431233]; MIRLET7A1 (BioGRID) [PMID 28431233]; MIRLET7A2 (BioGRID) [PMID 28431233]; MIRLET7A3 (BioGRID) [PMID 28431233]; MIRLET7B (BioGRID) [PMID 28431233]; MIRLET7C (BioGRID) [PMID 28431233]; MIRLET7D (BioGRID) [PMID 28431233]; MIRLET7E (BioGRID) [PMID 28431233]; MIRLET7F1 (BioGRID) [PMID 28431233]; MIRLET7F2 (BioGRID) [PMID 28431233]; MIRLET7G (BioGRID) [PMID 28431233]; MIRLET7I (BioGRID) [PMID 28431233]; MKI67 (IntAct/BioGRID) [PMID 26949251]; MNDA (IntAct/BioGRID) [PMID 25665578]; MYC (BioGRID) [PMID 29467282, 35013218, 36424410]; NAT10 (BioGRID) [PMID 22939629]; NIFK (BioGRID) [PMID 34079125]; NOL6 (BioGRID) [PMID 26344197]; NOP56 (BioGRID) [PMID 26344197, 34079125]; NOP58 (BioGRID) [PMID 26344197]; NPTN (BioGRID) [PMID 33961781].
UTP20 interacts with NUP43 (BioGRID) [PMID 37689310]; OBSL1 (BioGRID) [PMID 24711643]; OCIAD1 (BioGRID) [PMID 33961781]; OPALIN (BioGRID) [PMID 33961781]; PARP1 (BioGRID) [PMID 34079125]; PBXIP1 (BioGRID) [PMID 33961781]; PLEKHA4 (BioGRID) [PMID 31091453]; POLR1E (BioGRID) [PMID 34079125]; POLR1G (BioGRID) [PMID 34079125]; PPP1R26 (IntAct/BioGRID) [PMID 16053918]; PRC1 (BioGRID) [PMID 31586073]; PRPF3 (BioGRID) [PMID 26344197]; PTPN21 (HPRD) [PMID 16053918]; PWP1 (BioGRID) [PMID 26344197]; RAB3GAP2 (BioGRID) [PMID 22939629]; RAC1 (BioGRID) [PMID 31871319]; RAC2 (BioGRID) [PMID 31871319]; RAC3 (BioGRID) [PMID 31871319]; RHOA (BioGRID) [PMID 31871319]; RHOB (BioGRID) [PMID 31871319]; RHOC (BioGRID) [PMID 31871319]; RHOD (BioGRID) [PMID 31871319]; RHOF (BioGRID) [PMID 31871319]; RHOJ (BioGRID) [PMID 31871319]; RHOV (BioGRID) [PMID 31871319].
UTP20 interacts with RND2 (BioGRID) [PMID 31871319]; RNF113A (BioGRID) [PMID 35819319]; RNF123 (BioGRID) [PMID 29676528]; RPL31 (BioGRID) [PMID 34079125]; RPS24 (BioGRID) [PMID 34079125]; RPS6 (IntAct/BioGRID) [PMID 29568061, 34079125]; RPS7 (BioGRID) [PMID 26344197]; RRP1B (IntAct) [PMID 20926688]; SCN2B (IntAct/BioGRID) [PMID 26186194, 28514442, 33961781]; SCN3B (IntAct/BioGRID) [PMID 28514442, 33961781]; SFPQ (IntAct/BioGRID) [PMID 30021884]; SIRT7 (BioGRID) [PMID 22586326]; STAU1 (BioGRID) [PMID 30948266]; TGOLN2 (BioGRID) [PMID 35696571]; TIPARP (BioGRID) [PMID 35439318]; TMEM74 (BioGRID) [PMID 33961781]; TNFRSF1A (IntAct/BioGRID) [PMID 28514442, 33961781]; TNFRSF1B (BioGRID) [PMID 33961781]; TOP1 (BioGRID) [PMID 22939629]; TRIM25 (BioGRID) [PMID 29117863]; TRIM28 (BioGRID) [PMID 29955894]; TRIM50 (BioGRID) [PMID 28431233]; TRIM67 (BioGRID) [PMID 36215168]; UPF3B (BioGRID) [PMID 26344197]; UTP4 (BioGRID) [PMID 34079125].
UTP20 interacts with VIRMA (BioGRID) [PMID 29507755]; VPS18 (BioGRID) [PMID 22939629]; VPS41 (BioGRID) [PMID 22939629]; VSIG1 (IntAct/BioGRID) [PMID 28514442, 33961781]; ZBTB7A (BioGRID) [PMID 22939629]; ZFP91 (BioGRID) [PMID 22939629]; ZNF330 (BioGRID) [PMID 34079125]; ZRANB1 (BioGRID) [PMID 35944360].